GO term: integrin alphaIIb-beta3 complex
Species: Rattus norvegicus
Database: Gene Ontology annotations
Description: An integrin complex that comprises one alphaIIb subunit and one beta3 subunit.
Identifier: GO:0070442
Synonyms: alphaIIb-beta3 integrin complex
Parent terms: is a integrin complex
Aspect: cellular component
Evidence codes: IBA biological aspect of ancestor; IEA electronic annotation; ISO sequence orthology

Genes annotated directly (3):
- Itga2b (integrin subunit alpha 2b): part of, IBA; IEA; ISO
- Itgb3 (integrin subunit beta 3): part of, IEA; ISO
- Tspan32 (tetraspanin 32): part of, ISO
